MOAP1
Homo sapiens, miEAA, miRTarBase mature

microRNAs (33):
hsa-miR-1228-3p, hsa-miR-3662, hsa-miR-580-3p, hsa-miR-885-3p, hsa-miR-4280, hsa-miR-34a-5p, hsa-miR-6499-3p, hsa-miR-219b-3p, hsa-miR-34c-5p, hsa-miR-363-3p, hsa-miR-5197-5p, hsa-miR-21-5p, hsa-miR-449b-5p, hsa-miR-548au-3p, hsa-miR-192-5p, hsa-miR-4251, hsa-miR-125b-2-3p, hsa-miR-32-5p, hsa-miR-522-3p, hsa-miR-25-3p, hsa-miR-224-3p, hsa-miR-4694-3p, hsa-miR-367-3p, hsa-miR-890, hsa-miR-92a-3p,
hsa-miR-4424, hsa-miR-7150, hsa-miR-449a, hsa-miR-1252-3p, hsa-miR-215-5p, hsa-miR-3121-3p, hsa-miR-4457, hsa-miR-92b-3p
